Relations of Homo sapiens TOR4A in curated interaction databases, through Pathway Commons

TOR4A interacts with ADAM30 (BioGRID) [PMID 33961781]; BTNL2 (BioGRID) [PMID 33961781]; C3orf52 (BioGRID) [PMID 33961781]; CDH1 (IntAct/BioGRID) [PMID 34591612]; CFTR (IntAct/BioGRID) [PMID 26618866]; CGAS (BioGRID) [PMID 30471916]; DCAF15 (BioGRID) [PMID 31452512]; EGFR (BioGRID) [PMID 23956138]; ENPP6 (BioGRID) [PMID 33961781]; FCER1A (BioGRID) [PMID 33961781]; GRK5 (BioGRID) [PMID 22952844]; MYC (IntAct/BioGRID) [PMID 29467282, 34591642]; NEUROG3 (BioGRID) [PMID 33961781]; SFTPC (BioGRID) [PMID 33961781]; SOX2 (BioGRID) [PMID 34732716]; TMEM106A (BioGRID) [PMID 33961781]; TOP3B (BioGRID) [PMID 35748872]; UBE2O (BioGRID) [PMID 34921745].